Organism: Homo sapiens
Source: ChEA3 tissue library, liver
Content: genes co-expressed with the factor in samples of this tissue

Co-expressed genes (300):
AC018738.2, UQCRFS1P1, UQCRHL, AL353898.1, PRELID1P1, AC110926.4, C14orf39, AL354828.2, EEF1GP1, SLC25A5P1, RP11-665C16.9, ZNF321P, SENP3-EIF4A1, POTEKP, EIF4A1P4, RPS6P25, NACA4P, LA16C-3G11.7, CTB-102L5.4, DEGS2, TECR, BANF1P3, MARCKSL1, EIF4A1P10, RP11-288E14.2,
RP11-234B24.6, UBE2SP2, RP1-232L24.4, RPL12P38, RP11-692N5.2, MAP1LC3C, RP11-371A22.1, CIMIP2A, RP11-339B9.1, UBA52P6, AGR2, TECRP1, EIF3FP3, RP11-566K19.12, AC011933.2, PUDP, RPS6P20, ERN2, RP11-681N23.1, GAPDHP61, FABP5P7, SELENOW, FUT2, ZIM3, ACTBP11,
RPL3P2, CLDN7, P2RX5-TAX1BP3, MGC2752, ATP5F1EP2, RPL23AP49, AGR3, ACTBP2, RP11-408P14.1, GMDS, AP1S3, CYP2S1, REEP4, C1orf210, RP11-345J13.1, ACTG1P19, RPL36A-HNRNPH2, RPL24P2, GAPDHP38, BCL2L15, NACA3P, GAPDHP72, FABP5, CTC-512J14.7, MYT1L,
ELOVL1, RP11-364L4.1, ACTBP9, GAPDHP65, MANSC1, PSMD10, GAPDHP21, AC069542.1, GAPDHP1, ZDHHC8BP, UBBP4, ACTG1P1, ELOCP33, HSPD1P6, DOC2A, KRT8P45, CORO2A, UQCRFS1, ZNF283, ARHGEF39, EEF1B2P4, RP11-447H19.1, ABITRAM, ABHD11, JPT1,
S100A6, ATP5MC3, AC073264.10, SFR1, AP1M2, CCDC74BP1, NPM1P6, ZNF90P3, TMEM147, DRAXIN, CACYBPP2, RP11-208P4.1, GAPDHP63, EIF2S2P4, GDF9, RPL5P8, CDC42EP2, SLC17A7, RP13-198D9.4, CTD-2192J16.20, RCN2, KRT8P20, GAPDHP44, BIK, RP11-420H19.3,
ZNF556, FDFT1, POLR3K, SLC61A1, TERB1, RP11-889L3.4, SPINT2, NFXL1, TFF1, BAK1, MRPS17P1, HMGB1P39, GAPDHP2, AACS, RUNDC1, CTD-2073O6.1, AC009967.3, GPX2, KRT8P7, MTFMT, AC016739.2, BAX, ALDOAP2, SHC1P2, AC074019.2,
C3orf49, SULT2B1, VASH2, UBBP1, MED18, TUBBP1, RAB25, HSPA8P8, MALL, KRT18P17, RP11-169K16.8, TMEM125, KRT8P5, EXOSC3P1, LDHAP4, SLC25A41, SMAGP, S100A16, AL928654.7, TSPAN8, LDHAP7, RP11-124D2.7, PPIAP13, HNRNPA1L3, RPL13AP20,
EPS8L3, KRT8P14, KRT8P31, MSL3B, ATP5F1B, FZD3, AL354828.1, ACTG1P12, KRT8P21, LSM4, SRI, RP4-595K12.1, E2F3P2, GAPDHP60, KRT8P33, ZNF681, PRR15L, KRT8P37, S100A10, PSME2P2, TSPAN3, MYL12B, KRT8P3, KRT19, ANKRD19P,
RPL18, ZNF793, HAP1, TMEM54, PLEKHJ1, TNFRSF11A, INAVA, CTC-260F20.3, RP11-64K7.1, TMEM41A, RP5-859M6.1, TSPO, KDF1, POLR2H, CTD-2576F9.1, KRT8P9, CKMT1B, ANXA3, NUDT19, POTEF, KRT18P45, CKS2, KRT8P43, HPCA, ATP1A4,
CKMT1A, TUBA1C, CLIC1, RNPEP, ACTG1P20, CYSTM1, PHLDA2, KRT8P49, RP11-706O15.8, HSP90AB2P, GPI, KRT8P32, RPL23AP58, TFF3, RHNO1, SERPINB5, GAPDHP68, FXYD3, SLC75A1, KRT8P17, RNF222, GOT2P2, LGALS3, CMB9-22P13.1, SYNGR2,
EIF5AL1, TUBBP2, ELL3, C19orf33, RP5-1106E3.1, ELOF1, KRT8P35, CHMP4C, KRT8P22, ZNF554, CTD-2267D19.4, SUMO2, SPCS2P4, RP11-648O15.1, RP11-415K20.1, LGALS4, LARP4B, RP11-372E1.1, PHPT1, MMP28, GAPDHP40, SNRPEP2, TNFSF15, PSENEN, PABPC3,
MORF4, NME7, GAPDHP69, RP11-310N16.1, KRT8P18, CTD-2132N18.3, CFAP97D1, LRRD1, PRR13, GAPDHP64, ARHGAP8, RP11-122G18.7, TXNDC17, POTEE, USP21, DIRAS2, CT83, RP11-486A14.1, ZNF347, KRT8P10, NICOL1, KRT19P1, ATP5MJ, RP11-57C13.5, GTF2A2

Transcription factor: ZNF90 (zinc finger protein 90)
